Organism: Homo sapiens
Source: miEAA, miRTarBase mature

microRNAs (95):
hsa-miR-34b-5p, hsa-miR-6785-5p, hsa-miR-6792-3p, hsa-miR-4728-5p, hsa-miR-7155-5p, hsa-miR-137-3p, hsa-miR-196b-5p, hsa-miR-497-5p, hsa-miR-4425, hsa-miR-5698, hsa-miR-4507, hsa-miR-204-5p, hsa-miR-3606-5p, hsa-miR-6893-5p, hsa-miR-1915-5p, hsa-miR-567, hsa-miR-331-5p, hsa-miR-921, hsa-miR-26a-5p, hsa-miR-3140-3p, hsa-miR-6811-5p, hsa-miR-495-3p, hsa-miR-548e-5p, hsa-miR-363-3p, hsa-miR-449c-5p,
hsa-miR-4645-5p, hsa-miR-5006-3p, hsa-miR-2682-5p, hsa-miR-6511a-5p, hsa-miR-6883-5p, hsa-miR-196a-5p, hsa-miR-376b-5p, hsa-miR-149-3p, hsa-miR-6832-3p, hsa-miR-6855-5p, hsa-miR-4673, hsa-miR-4795-3p, hsa-miR-6841-3p, hsa-miR-32-5p, hsa-miR-376c-5p, hsa-miR-6808-5p, hsa-miR-642b-5p, hsa-miR-940, hsa-miR-3665, hsa-miR-1972, hsa-miR-211-5p, hsa-miR-6870-5p, hsa-miR-518c-3p, hsa-miR-6792-5p, hsa-miR-148a-3p,
hsa-miR-15a-5p, hsa-miR-5196-3p, hsa-miR-7111-5p, hsa-miR-502-5p, hsa-miR-518b, hsa-miR-518f-3p, hsa-miR-657, hsa-miR-6794-5p, hsa-miR-4755-5p, hsa-miR-4723-5p, hsa-miR-195-5p, hsa-miR-92a-3p, hsa-miR-15b-5p, hsa-miR-6069, hsa-miR-3940-5p, hsa-miR-3170, hsa-miR-193b-5p, hsa-miR-95-5p, hsa-miR-3147, hsa-miR-6839-3p, hsa-miR-4691-5p, hsa-miR-4264, hsa-miR-367-3p, hsa-miR-16-5p, hsa-miR-424-5p,
hsa-miR-1910-3p, hsa-miR-3065-5p, hsa-miR-4797-3p, hsa-miR-518d-3p, hsa-miR-25-3p, hsa-miR-5688, hsa-miR-6838-5p, hsa-miR-498-5p, hsa-miR-4716-3p, hsa-miR-629-5p, hsa-miR-6509-5p, hsa-miR-19b-3p, hsa-miR-518a-3p, hsa-miR-4700-3p, hsa-miR-130b-3p, hsa-miR-6825-5p, hsa-miR-126-5p, hsa-miR-623, hsa-miR-6511b-5p, hsa-miR-92b-3p

microRNA set: HOXC8
